microRNA set: DUS2
Species: Homo sapiens
Database: miEAA, miRTarBase mature

microRNAs (29):
- hsa-miR-1262
- hsa-miR-137-3p
- hsa-miR-25-3p
- hsa-miR-3194-5p
- hsa-miR-32-5p
- hsa-miR-324-3p
- hsa-miR-363-3p
- hsa-miR-367-3p
- hsa-miR-4278
- hsa-miR-4701-3p
- hsa-miR-4710
- hsa-miR-4711-3p
- hsa-miR-4716-3p
- hsa-miR-511-5p
- hsa-miR-6732-5p
- hsa-miR-6736-5p
- hsa-miR-6747-5p
- hsa-miR-6748-5p
- hsa-miR-6752-5p
- hsa-miR-6755-5p
- hsa-miR-6794-5p
- hsa-miR-6804-5p
- hsa-miR-6805-5p
- hsa-miR-6830-3p
- hsa-miR-6842-5p
- hsa-miR-6858-3p
- hsa-miR-7110-5p
- hsa-miR-92a-3p
- hsa-miR-92b-3p
